Organism: Escherichia coli K-12
Source: Gene Ontology annotations
Aspect: biological process
Evidence codes: EXP inferred from experiment; IBA biological aspect of ancestor; IDA direct assay; IEA electronic annotation

Genes annotated directly (3):
- dusA (tRNA-dihydrouridine synthase A): involved in, EXP PMID:39460624; IEA; IBA
- dusB (tRNA-dihydrouridine synthase B): involved in, EXP PMID:39460624; IEA
- dusC (tRNA-dihydrouridine(16) synthase): involved in, IDA PMID:25902496; EXP PMID:39460624; IEA

GO term: tRNA dihydrouridine synthesis
The process whereby a uridine in a transfer RNA is converted to dihydrouridine.
Identifier: GO:0002943
Parent terms: is a tRNA modification
